Gene set: SLC17A1
Species: Homo sapiens
Database: Harmonizome dataset Pathway Commons Protein-Protein Interactions
Description: solute carrier family 17 (organic anion transporter), member 1.  (NCBI Entrez Gene Database, 6568)
Link: http://www.ncbi.nlm.nih.gov/gene/6568
Set type: interacting protein
Association: protein-protein associations from low-throughput or high-throughput protein-protein interaction data
Measurement: association by data aggregation

Genes (14):
- CAMK2A (calcium/calmodulin dependent protein kinase II alpha)
- ACTN2 (actinin alpha 2)
- GRIN2A (glutamate ionotropic receptor NMDA type subunit 2A)
- GRIN2D (glutamate ionotropic receptor NMDA type subunit 2D)
- AKAP9 (A-kinase anchoring protein 9)
- GRIN2C (glutamate ionotropic receptor NMDA type subunit 2C)
- GRIN2B (glutamate ionotropic receptor NMDA type subunit 2B)
- DLG4 (discs large MAGUK scaffold protein 4)
- CAMK2G (calcium/calmodulin dependent protein kinase II gamma)
- CAMK2D (calcium/calmodulin dependent protein kinase II delta)
- NEFL (neurofilament light chain)
- GRIN1 (glutamate ionotropic receptor NMDA type subunit 1)
- PDZK1 (PDZ domain containing 1)
- CAMK2B (calcium/calmodulin dependent protein kinase II beta)
